light absorption
Gallus gallus, Gene Ontology annotations

The reception of a photon by a cell.

Identifier: GO:0016037
Synonyms: absorption of light
Parent terms: is a cellular process; part of detection of light stimulus
Child terms with annotated genes: absorption of visible light (7); absorption of UV light (2)
Aspect: biological process
Evidence codes: IDA direct assay; IEA electronic annotation

Genes annotated directly (3):
- OPN1LW (opsin 1 (cone pigments), long-wave-sensitive (color blindness, protan)): involved in, IDA (occurs in retina) PMID:8049204; IDA PMID:8161555; IEA
- RHO (rhodopsin): involved in, IDA (occurs in retina) PMID:8049204; IEA
- OPN1MSW (opsin, green sensitive (rhodopsin-like)): involved in, IDA (occurs in retina) PMID:8049204; IEA

Genes annotated directly: involved in, IEA (8):
OPNVA OPN1SW OPN4 LOC771085 OPN4-1 OPN3 OPN2SW OPNP

Further genes annotated to more specific terms (1):
- OPN5 (opsin 5)
